# Primary dystonia, DYT27 type

Organism: Homo sapiens
Source: Orphanet rare diseases and associated genes

A rare genetic dystonia characterized by focal or segmental isolated dystonia involving the face, neck, upper limbs (commonly writing dystonia), larynx, or trunk, with an onset from childhood to early adulthood. Dystonia may be tremulous, giving rise to head or hand tremor. Mode of inheritance is autosomal recessive.

Associated genes (1):
- COL6A3 (collagen type VI alpha 3 chain): disease-causing germline mutation(s), PMID:26004199

Identifier: ORPHA:464440
Parent terms: is a Focal, segmental or multifocal dystonia
